microRNA set: tissue development (GO:0009888)
Species: Mus musculus
Database: miEAA, GO Annotations indirect mature

microRNAs (37):
mmu-miR-181a-5p mmu-miR-10a-5p mmu-miR-363-5p mmu-miR-3089-5p mmu-miR-1929-5p mmu-miR-15a-5p mmu-miR-665-3p mmu-miR-34b-5p mmu-miR-7b-5p mmu-miR-804 mmu-miR-30e-5p mmu-miR-1195 mmu-miR-706 mmu-miR-3082-5p mmu-miR-3969 mmu-miR-149-5p mmu-let-7b-5p mmu-miR-10b-5p mmu-miR-139-5p mmu-miR-3109-3p mmu-miR-1199-5p mmu-miR-361-5p mmu-miR-134-5p mmu-miR-758-3p mmu-miR-3064-3p
mmu-let-7c-5p mmu-miR-186-5p mmu-miR-5135 mmu-miR-1933-3p mmu-miR-3090-3p mmu-miR-759 mmu-miR-9-5p mmu-miR-362-5p mmu-miR-3075-5p mmu-miR-339-5p mmu-miR-764-3p mmu-miR-17-5p
